Transcription factor: Ybx1 (Y box protein 1)
Species: Mus musculus
Database: TFLink, small- and large-scale evidence

Targets (7):
Mia, Egfr, Slc2a3, Avp, Abcb1a, Nono, Bmi1
